# CYLC2

Organism: Homo sapiens
Source: miEAA, miRTarBase mature

microRNAs (9):
hsa-miR-26b-5p, hsa-miR-3657, hsa-miR-3912-5p, hsa-miR-4669, hsa-miR-548av-3p, hsa-miR-548g-3p, hsa-miR-574-5p, hsa-miR-6867-5p, hsa-miR-892a
